Focal adhesion
Homo sapiens, Harmonizome dataset WikiPathways Pathways 2024

Small region on the surface of a cell that anchors the cell to the extracellular matrix and that forms a point of termination of actin filaments. (Gene Ontology, GO_0005925)

Link: https://www.wikipathways.org/pathways/WP306.html
Set type: pathway
Association: protein-pathway associations from curated pathways
Measurement: association by literature curation

Genes (199):
PTK2, RAC3, ITGA10, IBSP, LAMB1, TLN2, PRKCB, VCL, VEGFB, RAC1, CRK, ITGB6, FN1, PDGFD, PPP1CA, FLNB, LAMB2, LAMA4, FLNC, ARHGAP35, TXK, RAF1, CAV1, MYLK, COL4A1,
PRKCG, TNC, ROCK1, RELN, FGR, MAPK9, CCND3, BUB1B-PAK6, VAV3, VASP, PAK6, MYLK4, COL1A2, PXN, MYL12B, JUN, AKT1, COL4A6, HRAS, BCAR1, ZYX, SHC4, CCND1, COL4A2, ELK1,
COMP, MAPK3, ITGA5, SPP1, IGF1, ILK, ACTN4, EMP2, VAV1, MYLK3, PPP1R12C, DOCK1, PAK4, PARVA, ITGB4, MYL7, KDR, VAV2, ROCK2, LAMA5, CTNNB1, MYL10, LAMA3, TNR, ERBB2,
PDGFRB, PDGFC, BCL2, AKT2, ITGB5, FLNA, SHC1, ARHGAP5, STYK1, ITGAV, PPP1CB, THBS3, ITGA4, PPP1R12A, LAMC2, PRKCA, ITGA3, GSK3B, MAPK1, ITGB8, XIAP, VTN, THBS2, ITGA1, CCND2,
LAMC3, VEGFD, PARVB, PAK2, PIK3CD, SOS1, SHC3, IGF1R, CAV3, PIK3R3, ITGA2, RAC2, BRAF, TLN1, COL6A2, SHC2, TESK2, MAPK10, RAP1A, COL5A2, PTEN, TNK2, ITGB1, FYN, EGFR,
CDC42, FLT1, ITGA2B, VEGFC, ITGA7, PPP1R12B, PIK3R1, SRC, BAD, ACTG1, VEGFA, PPP1CC, MYLK2, EGF, RAP1B, PDGFRA, PGF, MAP2K1, TNXB, RASGRF1, ITGA8, PARVG, LAMA2, TNN, MYL2,
DIAPH1, PIK3CA, CAV2, ITGB7, PTK6, LAMA1, PDPK1, GRB2, AKT3, COL4A4, PIP5K1C, BLK, MET, COL1A1, CHAD, VWF, COL5A3, PAK3, PIK3CB, ITGA6, CAPN2, CRKL, TNK1, SRMS, ACTB,
ITGA9, LAMC1, PDGFB, MYL9, HGF, HCK, PDGFA, MYL5, MAPK8, MYL11, BIRC2, BIRC3, PIK3R2, THBS1, ITGB3, COL2A1, ITGA11, MYL12A, LAMB3, THBS4, RAPGEF1, PAK1, ACTN1, RHOA
